REH
Homo sapiens, Harmonizome dataset Achilles Cell Line Gene Essentiality Profiles

Human B cell precursor leukemia established from the peripheral blood of a 15-year-old North African girl with acute lymphoblastic leukaemia, ALL at first relapse, in 1973. (BRENDA Tissue and Enzyme Source Ontology, BTO_0001163)

Set type: cell line
Association: gene-cell line associations by sensitivity of cell line to gene knockdown
Measurement: relative cell proliferation

Increased fitness (258):
KHDRBS1, TRIP4, PSEN2, DLX3, SAG, UBL7, DARS1, CENPA, SLC35D4, CD46, OR52W1, WWOX, NPM1, TMEM126B, MS4A14, TRIM54, ADAMTS3, IL25, AP3D1, UFC1, MED4, NDUFB4, PGK2, HMOX2, SKI,
PDE1A, PPFIA2, CBX4, PTDSS1, NAA20, CASP8AP2, LBR, AGPAT5, ACAA1, SLC9A2, MMP24, AKT3, AK8, CDCA8, CNNM1, CLIC2, SLC12A8, ZNF143, RUFY1, CLASP2, JOSD1, IL17RB, TAAR6, CSGALNACT1, NCAPD2,
STX5, MMD2, RAPGEFL1, GEMIN2, MYOC, OGT, HBE1, PRG3, ST13, RBBP6, ENPP2, ERVFRD-1, ABCA7, NRGN, PCLO, BMP3, ECD, XPR1, PDE6C, ZNF79, ZNF81, IGF1, ZFYVE9, HLA-DPA1, TNPO1,
ESPL1, LARGE1, MICAL3, SLC6A18, SCD, ARHGAP39, SYT10, TUBD1, FHIT, SLC16A9, EWSR1, UBR1, ABCC5, NDUFS1, NAA15, PCDHGC3, PRMT6, HS6ST3, PPARGC1B, EHMT1, TRAFD1, NAE1, TGM5, NR6A1, GRK4,
SLC22A12, CSF3R, SCUBE3, KCTD8, DUS3L, RSPO3, B3GNT5, RPS3A, SLC39A12, OR2B2, GABRR3, LAMB3, PM20D1, DPYS, ADPRH, GDF2, HGS, HIBCH, ESCO1, METTL4, CDH13, IL6R, POLRMT, CPSF2, TRPS1,
HIPK4, CPA1, SRRM2, ZBTB16, CRK, ERVW-1, PPP1R16A, SP4, ICMT, MTOR, BGLAP, TRIM31, PRP4K, NUP98, PSMF1, AKAP9, TWF1, KDM1A, GABRB2, ARHGAP1, POMGNT1, NAA25, TMPRSS11D, MED17, MNAT1,
CLPB, CRELD1, BBS1, CLEC2D, ACYP1, ACTR3, CNGA1, EPAS1, PI4KA, NRP2, ALDOC, CADM3, ARHGEF19, CDC42, KRAS, BTF3L4, AATF, PAK5, BTF3, MIB1, CHML, NTRK3, ATP1A1, ERCC6, LIG4,
IPMK, ACACA, CEACAM1, CLCA1, GNAQ, FERMT1, ZBTB22, PRKCSH, PMF1-BGLAP, TM9SF2, TACC3, SYT7, POLR2G, ALX3, MED28, TEAD1, MMP2, LYPLAL1, SNAPC4, MAP3K13, LGSN, BACH2, H2BC5, PMPCB, FPR3,
VPS13D, UROD, CLASRP, GNS, TMOD4, QDPR, OR2L3, AKR1B1, DCX, SLC35B1, BAG4, NUP153, UBC, DPP8, ZNF347, NMNAT1, PIGR, L3MBTL4, ARHGDIB, FBXO21, SEC62, PI4KAP2, PCDHGB1, ACSS1, SLC4A1,
MLH1, CDK4, MAPKBP1, ARPC1B, PITRM1, GNGT2, ATP5PO, OTX2, KLF15, COPS8, ANPEP, LRRFIP2, LOC100653162, ADAMTS10, SDHD, KCNT2, SLC26A2, GGT3P, CCNB1, VHL, PIK3CG, OSTM1, DHTKD1, GADD45G, ADNP,
OAT, SUOX, OVOL1, RFC2, MBD3, SRPK1, TOM1, NTAN1

Decreased fitness (212):
PRDM5, CHRNA1, ITPK1, PHACTR1, HOXA4, PLPP1, TRPM3, ST3GAL1, GZMH, MYB, FCRLA, BIRC8, RYR2, SETBP1, ESRRA, RHOA, ECHS1, RNF144B, PRKAR1A, NLK, ZNF200, ADGRG5, AKAP3, SLC14A2, MAPK4,
IKZF4, PRKD3, RNF212, PPP2R5A, MAPRE2, RNF145, WHR1, RET, PTRH2, ZNF253, RNF39, MAP3K15, ACP6, AGFG1, UCK2, NKIRAS2, TRIM60, SIRT7, BIRC2, ZBTB3, BARHL1, KIR2DL4, TGFBR2, SLC34A2, SLK,
CPA6, ST6GALNAC6, ZMIZ1, HHEX, CLK2, SPINK6, IMPDH2, PLK2, TMED7, CYP17A1, H2AC17, BCR, TRIM17, SLC23A1, KIF5B, MC3R, TRIM23, LMO4, B3GAT3, ACADL, F9, EBF1, PHF6, LRCH4, RNF34,
HCRTR2, PLA2G7, RSPH1, KCNIP4, SLC28A1, CRNN, ZNF584, GNG7, PIK3R5, MLKL, CCKBR, RSAD1, RAB15, NME4, ZNF672, KLF10, LTBP4, ZNF665, PCSK4, RASA2, MTHFD1, DRAP1, TRIM27, SLC2A1, CHI3L1,
LAMA2, IRX3, SRSF8, AIPL1, ADRB3, KCNJ11, GMDS, DLL3, BMP6, DNM1P46, PLPP2, SLC35E4, EFNA3, SNAPC2, ELMO2, PTPRN2, APC, TSLP, TPCN2, GTF3C4, SYTL2, SH3TC1, MICU1, CERT1, HNRNPH3,
SBK1, IL16, CLK2P1, TIMP3, CHRNB2, SLCO2A1, HIBADH, TNIP1, RHOJ, CDK19, RFX1, GNE, YEATS4, MOCS2, LUC7L, PLXNC1, KIR2DS4, DMAC2L, SLC34A1, ZNF236, ANXA4, ZNF234, NHLH2, MXI1, PAQR6,
KAT6A, POFUT4, SERPINA12, HCAR1, ZNF599, SLC16A1, TSPOAP1, TNFRSF14, ITGA6, PCDHA11, GPBAR1, WFDC10B, TFB2M, MTMR14, FGF17, AIF1L, TAF13, IP6K3, PFN4, SLC27A6, SIRT1, TLR4, ISL1, TCF3, CSK,
MGAT3, UBE3A, TMPRSS11B, CHRNA4, FBXW2, CDKN1C, PAX9, ARHGDIG, CIRSR, ERCC8, MAP2K6, PKMYT1, HARS2, ARFGAP3, GATA4, UBAC2, EPM2A, FOXD3, CYSLTR1, SLC25A4, FDPS, TGFA, TNFRSF19, TRPV5, CAPN11,
STAT5A, TRIM24, ARHGAP26, INSM2, SEC22C, PSMD9, RNF24, PQBP1, COL7A1, PTGR1, LTB, GSC
